NSD2 (Homo sapiens): relations recorded in MSigDB transcription factor motif sets

NSD2 has its expression controlled by FOXO4; NR3C1.